PDS5B (PDS5 cohesin associated factor B)
Homo sapiens, TransmiR v3, ChIP-seq

Level 1: binding at a predicted promoter (76):
- hsa-mir-10522
- hsa-mir-10525
- hsa-mir-10a
- hsa-mir-11399
- hsa-mir-1181
- hsa-mir-12126
- hsa-mir-12128
- hsa-mir-12136
- hsa-mir-1224
- hsa-mir-1258
- hsa-mir-1290
- hsa-mir-137
- hsa-mir-139
- hsa-mir-195
- hsa-mir-197
- hsa-mir-2682
- hsa-mir-3122
- hsa-mir-3155a
- hsa-mir-3158-2
- hsa-mir-3179-3
- hsa-mir-3183
- hsa-mir-3200
- hsa-mir-3615
- hsa-mir-3664
- hsa-mir-371b
- hsa-mir-3925
- hsa-mir-4256
- hsa-mir-4267
- hsa-mir-4323
- hsa-mir-4450
- hsa-mir-4492
- hsa-mir-4517
- hsa-mir-4640
- hsa-mir-4672
- hsa-mir-4681
- hsa-mir-4687
- hsa-mir-4695
- hsa-mir-4714
- hsa-mir-4724
- hsa-mir-4739
- hsa-mir-4771-2
- hsa-mir-4787
- hsa-mir-483
- hsa-mir-497
- hsa-mir-5008
- hsa-mir-5009
- hsa-mir-5094
- hsa-mir-548ac
- hsa-mir-548ah
- hsa-mir-548ay
- hsa-mir-548n
- hsa-mir-548u
- hsa-mir-5689
- hsa-mir-5708
- hsa-mir-5787
- hsa-mir-607
- hsa-mir-615
- hsa-mir-6516
- hsa-mir-6730
- hsa-mir-6748
- hsa-mir-6775
- hsa-mir-6784
- hsa-mir-6828
- hsa-mir-6861
- hsa-mir-6862-2
- hsa-mir-6872
- hsa-mir-6881
- hsa-mir-7152
- hsa-mir-760
- hsa-mir-7855
- hsa-mir-7977
- hsa-mir-8065
- hsa-mir-8067
- hsa-mir-9-2
- hsa-mir-9-3
- hsa-mir-942

Level 2: binding at a promoter supported by high-throughput data (17):
hsa-mir-1180, hsa-mir-1278, hsa-mir-147b, hsa-mir-193a, hsa-mir-196b, hsa-mir-2861, hsa-mir-3127, hsa-mir-3137, hsa-mir-365b, hsa-mir-3960, hsa-mir-4287, hsa-mir-4320, hsa-mir-4424, hsa-mir-4535, hsa-mir-4725, hsa-mir-6084, hsa-mir-6879
